Organism: Mus musculus
Source: DoRothEA, low-confidence levels D and E
Confidence scale: A (highest, curated) to E (lowest, predicted from motifs or co-expression)

Confidence D, negative mode of regulation (5):
- Nod2 (nucleotide-binding oligomerization domain containing 2)
- Rela (Rela proto-oncogene, NFKB subunit)
- Ccl2 (C-C motif chemokine ligand 2)
- Nfkb1 (nuclear factor of kappa light polypeptide gene enhancer in B cells 1, p105)
- Nod1 (nucleotide-binding oligomerization domain containing 1)

Confidence D, positive mode of regulation (156):
Abcb1a, Abcb1b, Adamtsl4, Alg1, Ap1g1, Arap1, Arap3, Arfgef2, Arid3c, Arnt2, Ass1, Atg4c, Atxn2, Aurkb, B4galt1, Bcl2, Bcl2l1, Bcl9l, Bphl, Ca11, Ccm2l, Cdh23, Cep112, Ces1b, Ces1c,
Ces1d, Ces1g, Ces1h, Cfl1, Clmp, Cnbd1, Cops3, Coro1c, Crcp, Cyp4a10, Cyp4a30b, Cyp4a31, Cyp4a32, Cyp4f39, Cyp7a1, Dalrd3, Dbp, Dnaaf2, Dnaaf4, Dpf3, Dpy19l1, Eef2kmt, Efemp2, Eif2s1, Fam167a,
Fgf15, Focad, Fosl1, Gadd45b, Galnt14, Galnt18, Galt, Gatad2a, Gh, Gldc, Golga1, Gorasp1, Grm1, Hivep3, Hp, Il10, Impdh2, Itprip, Kcng2, Kcnk5, Kcnv2, Kdm8, Klf2, Klf6, Klhl29,
Lman2l, Lmf1, Lrr1, Map2k1, Map3k20, Mc2r, Med29, Mgat2, Mical3, Mthfd1l, Mtss1, Muc6, Mus81, Myt1l, Ndufaf3, Nfic, Npas3, Nsmce1, Patj, Phlpp2, Pinx1, Plek2, Plekha2, Plekhg2, Prickle3,
Prkcz, Prlr, Prxl2a, Psap, Ptafr, Ptprn2, Qrich1, Rab3a, Rassf3, Rgs6, Rps13, Rxra, Scnn1a, Sgpp1, Shank1, Sigmar1, Slc17a9, Slc25a42, Slc38a1, Slc40a1, Slc43a1, Slc6a3, Smc5, Sms, Snx32,
Sorbs2, Sphk2, Syp, Taf2, Tbc1d14, Thbs1, Thrsp, Tmem131l, Tmem50a, Tnfrsf12a, Tnfrsf1a, Tnip2, Tnrc6a, Tpm4, Trib2, Tssk6, Ttc21a, Ttc7, Ttpa, Tubb5, Ugt1a1, Ulbp1, Vamp4, Vamp7, Wdr48,
Wdr6, Wscd2, Zbtb20, Zfp281, Zfp36, Zfyve26

Transcription factor: Nr1i2 (nuclear receptor subfamily 1, group I, member 2)
